# juglone

Organism: Homo sapiens
Source: Harmonizome dataset CTD Gene-Chemical Interactions
Set type: chemical
Association: gene-chemical associations by manual literature curation
Measurement: association by literature curation

A naphthoquinone that has formula C10H6O3. (Chemical Entities of Biological Interest Ontology, CHEBI_15794)

Genes (10):
AHR CASP8 DAB2 E2F4 EGR1 MAP1LC3B PIN1 TH TXNRD1 TXNRD2

Link: http://ctdbase.org/detail.go?type=chem&acc=C005134
